# L-tyrosine biosynthetic process

Organism: Candida albicans SC5314
Source: Gene Ontology annotations
Aspect: biological process
Evidence codes: IBA biological aspect of ancestor

The chemical reactions and pathways resulting in the formation of tyrosine, an aromatic amino acid, 2-amino-3-(4-hydroxyphenyl)propanoic acid.

Genes annotated directly (3):
- TYR1 (prephenate dehydrogenase (NADP(+))): involved in, IBA
- ARO8 (bifunctional 2-aminoadipate transaminase/aromatic-amino-acid:2-oxoglutarate transaminase): involved in, IBA
- ARO9 (aromatic-amino-acid:2-oxoglutarate transaminase): involved in, IBA

Identifier: GO:0006571
Synonyms: tyrosine anabolism; tyrosine biosynthesis; tyrosine formation; tyrosine synthesis
Parent terms: is a aromatic amino acid biosynthetic process; is a erythrose 4-phosphate/phosphoenolpyruvate family amino acid biosynthetic process
